Gene set: Osteolysis
Species: Homo sapiens
Database: Harmonizome dataset CTD Gene-Disease Associations
Description: Osteolysis refers to the destruction of bone through bone resorption with removal or loss of calcium. (Human Phenotype Ontology, HP_0002797)
Link: http://ctdbase.org/detail.go?type=disease&acc=MESH:D010014
Set type: disease
Association: gene-disease associations by manual literature curation
Measurement: association by literature curation

Genes (32):
TNFRSF11B, SPP1, IBSP, PTHLH, ANTXR2, TNF, TNFSF11, TNFRSF10B, BCL2L1, CASP8, COL1A1, BCL2, PARP1, PECAM1, CASP3, H2AX, BAD, AKT1, CASP9, MAPK1, MAPK14, BAX, CFLAR, VEGFA, JUN,
MAPK3, IL6, CRP, CCL2, FGF2, MCL1, NFKB1
